Systemic lupus erythematosus
Homo sapiens, Enrichr library PheWeb 2019

Set type: genes mapped to variants associated with a trait
Resource: http://pheweb.sph.umich.edu/

Genes (25):
- CRYL1 (crystallin lambda 1)
- NXPH1 (neurexophilin 1)
- ZNF486 (zinc finger protein 486)
- PTPRT (protein tyrosine phosphatase receptor type T)
- ARNT2 (aryl hydrocarbon receptor nuclear translocator 2)
- CRCT1 (cysteine rich C-terminal 1)
- TAF1B (TATA-box binding protein associated factor, RNA polymerase I subunit B)
- NBPF12 (NBPF member 12)
- MED13L (mediator complex subunit 13L)
- UNC13C (unc-13 homolog C)
- PBX1 (PBX homeobox 1)
- AL162389.1
- RP11-1084J3.4
- NEDD9 (neural precursor cell expressed, developmentally down-regulated 9)
- NPPC (natriuretic peptide C)
- SMIM13 (small integral membrane protein 13)
- DYRK1B (dual specificity tyrosine phosphorylation regulated kinase 1B)
- JDP2 (Jun dimerization protein 2)
- CPAMD8 (C3 and PZP like alpha-2-macroglobulin domain containing 8)
- FTO (FTO alpha-ketoglutarate dependent dioxygenase)
- NBEA (neurobeachin)
- RYBP (RING1 and YY1 binding protein)
- MSH2 (mutS homolog 2)
- DPP6 (dipeptidyl peptidase like 6)
- TOGARAM2 (TOG array regulator of axonemal microtubules 2)
